Compound: CEFTOBIPROLE
Species: Homo sapiens
Database: Probes & Drugs

Targets (11):
- DACA: inhibitor; drug target
- DACB: inhibitor; drug target
- DACC: inhibitor; drug target
- FTSI: inhibitor; drug target
- MECA: inhibitor; biochemical pActivity 5.5
- MRCA: inhibitor; drug target
- MRCB: inhibitor; drug target
- MRDA: inhibitor; drug target
- PBP4: inhibitor; covalent
- PBPX: inhibitor
- PENA: inhibitor
